Gene list: THIOPENTAL SODIUM
Species: Homo sapiens
Database: Harmonizome dataset DGIdb Drug Targets 2026
Link: https://dgidb.org/results?searchType=drug&searchTerms=THIOPENTAL SODIUM
Set type: drug
Association: protein-drug associations by data aggregation and curation
Measurement: association by data aggregation

Genes (17):
- GABRQ (gamma-aminobutyric acid type A receptor subunit theta)
- GABRG1 (gamma-aminobutyric acid type A receptor subunit gamma1)
- GABRE (gamma-aminobutyric acid type A receptor subunit epsilon)
- GABRD (gamma-aminobutyric acid type A receptor subunit delta)
- GABRB3 (gamma-aminobutyric acid type A receptor subunit beta3)
- GABRB1 (gamma-aminobutyric acid type A receptor subunit beta1)
- GABRG2 (gamma-aminobutyric acid type A receptor subunit gamma2)
- GABRP (gamma-aminobutyric acid type A receptor subunit pi)
- GABRB2 (gamma-aminobutyric acid type A receptor subunit beta2)
- GABRG3 (gamma-aminobutyric acid type A receptor subunit gamma3)
- GABRA4 (gamma-aminobutyric acid type A receptor subunit alpha4)
- GABRA6 (gamma-aminobutyric acid type A receptor subunit alpha6)
- GABRA3 (gamma-aminobutyric acid type A receptor subunit alpha3)
- GABRA2 (gamma-aminobutyric acid type A receptor subunit alpha2)
- GABRA5 (gamma-aminobutyric acid type A receptor subunit alpha5)
- GABRA1 (gamma-aminobutyric acid type A receptor subunit alpha1)
- CYP3A4 (cytochrome P450 family 3 subfamily A member 4)
